Organism: Homo sapiens
Source: Harmonizome dataset Kinase Library Serine Threonine Kinome Atlas
Set type: kinase
Association: substrate-kinase associations from high-thorughput phosphoproteomics data
Measurement: protein phosphorylation by PSPA

Genes (100):
MLF1, MATR3, ZBTB48, FIGNL1, ZFYVE9, CCDC88A, TERF2IP, C1orf52, PLEC, GRHL1, RBM19, LMO7, CTNNB1, MRE11, ZAP70, HSP90B1, CAMSAP3, RRP15, PTK2, FBLIM1, NEB, DCP1A, TNS1, KIF20A, STAU2,
ATG2B, LTV1, TBC1D1, DOK3, TBC1D31, UBE4B, PLEKHA3, SUGT1, ZC3HAV1, PANK4, SPTAN1, MIS18BP1, GAREM1, UIMC1, TANC2, RAB42, GIGYF2, RHOBTB3, RAB11FIP2, RAB11FIP1, TVP23B, PRKCD, PDZK1IP1, RB1CC1, SLC7A14,
PRKAR2A, FOXM1, INF2, DST, SNW1, HCLS1, PNPO, KDF1, BECN1, SLAIN2, ABL2, ITGB4, CFDP1, PPIA, PTPN13, PIMREG, ENO1, RHEX, EPB41L2, CDC37, XRCC6, MARK2, EIF4EBP1, DOCK7, LAIR1,
TP53BP1, RHBDF2, UBIAD1, PKM, TRPM8, TKT, MSANTD4, GPRC5C, CTTN, CENPF, MAP2K2, WDFY3, F2R, MACO1, IKBKG, DENND4A, BRD2, BRD3, RPA2, MORC3, RAI1, RNF19A, TRIP6, WDHD1, MAP2K1

Gene set: ULK1
unc-51 like autophagy activating kinase 1.  (NCBI Entrez Gene Database, 8408)
